# GOBP_B_CELL_ACTIVATION

Organism: Homo sapiens
Source: MSigDB 2026.2.Hs, GO biological process

B cell activation

Members (236):
FOXJ1, CTPS1, TNFRSF13B, FCRL1, IL10, HDAC5, IL7, KIT, TNFSF13, PIK3R2, IL6, MZB1, PHB1, AICDA, BLNK, PAXIP1, ITGB1, CD40, PTPN2, CD70, TCF3, IFNA16, IFNB1, MSH2, BATF,
CD180, MIF, FLT3, POU2AF1, SASH3, NFATC2, VAV3, PTPRJ, IGHE, NBN, PARP3, TIRAP, IL6ST, SYK, IFNA7, NCAPH, IRF2BP2, VCAM1, VAV1, HHEX, IFNA6, PCID2, SLC39A7, MALT1, ST3GAL1,
SMC2, XBP1, PLCG2, MAD2L2, IL12A, NOD2, EXOSC3, CR2, IGHM, CDKN2A, CLCF1, SH3KBP1, SLC15A4, TNFRSF14, CD38, SYVN1, SAMSN1, CFB, RABL3, YY1, GPR183, CD81, ZFP36L2, BTK, AHR,
IFNA14, IFNK, INHA, HDAC9, SPIB, MFNG, TAOK3, FLT3LG, CD79B, FCRL5, CCR6, BANK1, IFNA2, EBI3, ADAM10, SMC4, ATM, IL21, DDRGK1, IFNA10, EXOSC6, DOCK10, MS4A1, IFNE, ADAM17,
IL5, PRLR, EPHB2, INPP5D, CTLA4, MSH6, NOTCH2, SHLD3, IRF8, IRS2, GPS2, MEF2C, RNF168, RIF1, ZBTB35, IL12RB2, SANBR, KMT5B, IL27RA, CD22, BCL2, MMP14, IFNA4, LAX1, CXCR5,
LIG4, LRRC8A, DOCK11, CDH17, TNIP2, HDAC4, BTLA, SHLD2, MIR185, RASGRP1, HSPD1, CASP8, IL13, TNFRSF4, TNFAIP3, ZAP70, PPP2R3C, RC3H1, IL4, RNF8, ZBTB7A, IFNA5, ZFP36L1, KMT5C, LAPTM5,
AKAP17A, TGFB1, CD320, THEMIS2, AKIRIN2, SHLD1, CD74, CR1, FCRL3, HMCES, TNFRSF13C, CHRNA4, TYROBP, IL2, PHF14, LAT2, PHB2, NHEJ1, MIR19A, TFRC, DCAF1, FNIP1, CD19, RAG1, ADGRG3,
SUPT6H, TNFRSF21, LYN, TOP2B, IL4I1, NCKAP1L, CD40LG, IKZF3, PTK2B, CD86, EZH2, MNDA, MLH1, NFAM1, IFNW1, CEBPG, C3, TP53BP1, PAX5, IL40, PCYT1A, IFNA8, SFRP1, SLC25A5, LYL1,
IFNA17, CHRNB2, CD27, PMS2, IFNA21, JMJD1C, PTPRC, JAK3, PIK3R1, DNAJB9, PRKCB, TPD52, TNFSF13B, KLF6, CD79A, IL11, INHBA, TLR9, ITGA4, PIK3R3, FCGR2B, LFNG, TRAF3IP2, CD300A, RAG2,
BMI1, DLL1, AQP8, ID2, SPI1, SLAMF8, TNFSF4, NFKBIZ, PIK3CD, GAPT, IL11RA

Exact source: GO:0042113
